microRNA set: T-helper 1 cell lineage commitment (GO:0002296)
Species: Homo sapiens
Database: miEAA, GO Annotations indirect mature

microRNAs (44):
hsa-miR-1279, hsa-miR-335-3p, hsa-miR-590-3p, hsa-miR-4794, hsa-miR-6818-5p, hsa-miR-33b-3p, hsa-miR-5001-3p, hsa-miR-29b-3p, hsa-miR-6829-3p, hsa-miR-4735-5p, hsa-miR-371b-3p, hsa-miR-337-3p, hsa-miR-6750-3p, hsa-miR-324-3p, hsa-miR-6749-3p, hsa-miR-1913, hsa-miR-877-3p, hsa-miR-371a-3p, hsa-miR-6867-5p, hsa-miR-664a-5p, hsa-miR-510-3p, hsa-miR-6805-3p, hsa-miR-6881-3p, hsa-miR-6765-3p, hsa-let-7b-5p,
hsa-let-7e-5p, hsa-miR-6780a-3p, hsa-miR-515-3p, hsa-miR-574-5p, hsa-miR-5691, hsa-miR-3065-5p, hsa-miR-4775, hsa-miR-6791-3p, hsa-miR-4666b, hsa-miR-5589-3p, hsa-miR-519e-3p, hsa-miR-5007-3p, hsa-miR-7113-3p, hsa-miR-4768-3p, hsa-miR-3194-3p, hsa-miR-4722-5p, hsa-miR-18a-3p, hsa-miR-7159-5p, hsa-miR-4707-3p
